# meiotic DNA double-strand break formation involved in reciprocal meiotic recombination (GO:0010780)

Organism: Homo sapiens
Source: miEAA, GO Annotations indirect mature

microRNAs (1):
- hsa-miR-7-5p
